Organism: Rattus norvegicus
Source: Gene Ontology annotations
Aspect: biological process
Evidence codes: IMP mutant phenotype; ISO sequence orthology

Genes annotated directly (3):
- Atp7a (ATPase copper transporting alpha): involved in, IMP PMID:24174620
- Hamp (hepcidin antimicrobial peptide): acts upstream of or within, ISO
- Nos1 (nitric oxide synthase 1): involved in, IMP PMID:14752097

Further genes annotated to more specific terms (1):
Iscu

GO term: negative regulation of iron ion transmembrane transport
Any process that stops, prevents, or reduces the frequency, rate or extent of the directed movement of iron ions from one side of a membrane to the other by means of some agent such as a transporter or pore.
Identifier: GO:0034760
Synonyms: down regulation of transmembrane iron ion transport; down-regulation of transmembrane iron ion transport; downregulation of transmembrane iron ion transport; negative regulation of iron ion membrane transport; negative regulation of transmembrane iron ion transport; negative regulation of transmembrane iron transport
Parent terms: is a negative regulation of iron ion transport; is a regulation of iron ion transmembrane transport; is a negative regulation of cation transmembrane transport
Regulates: negatively regulates iron ion transmembrane transport
Child terms with annotated genes: negative regulation of iron export across plasma membrane (1); negative regulation of iron ion import across plasma membrane (1)
